retinitis pigmentosa 107
Danio rerio, Alliance of Genome Resources disease annotations

A retinitis pigmentosa that is charaterized by onset of RP ranging from the second decade to the sixth decade of life, with affected individuals experiencing night blindness, constriction of peripheral vision, and reduced visual acuity and that has material basis in homozygous or compound heterozygous mutation in the CFAP20 gene on chromosome 16q21.

Identifier: DOID:0051098
Parent terms: is a autosomal recessive disease; is a retinitis pigmentosa
Evidence codes: IEA electronic annotation

Associated genes (1):
- cfap20 (cilia and flagella associated protein 20): implicated via orthology, IEA based on CFAP20 (Hsa)
